Set: Naphthalenes
Species: Homo sapiens
Database: Harmonizome dataset CTD Gene-Chemical Interactions
Description: Any benzenoid aromatic compound having a skeleton composed of two ortho-fused benzene rings. (Chemical Entities of Biological Interest Ontology, CHEBI_25477)
Link: http://ctdbase.org/detail.go?type=chem&acc=D009281
Set type: chemical
Association: gene-chemical associations by manual literature curation
Measurement: association by literature curation

Genes (98):
- DHCR7 (7-dehydrocholesterol reductase)
- HBB (hemoglobin subunit beta)
- FOSL1 (FOS like 1, AP-1 transcription factor subunit)
- ZFP36 (ZFP36 zinc finger CCCH-type)
- GLS (glutaminase)
- NCOA1 (nuclear receptor coactivator 1)
- IL6 (interleukin 6)
- CSRP3 (cysteine and glycine rich protein 3)
- XCL1 (X-C motif chemokine ligand 1)
- CSPG4 (chondroitin sulfate proteoglycan 4)
- ASCL2 (achaete-scute family bHLH transcription factor 2)
- GCH1 (GTP cyclohydrolase 1)
- DIO2 (iodothyronine deiodinase 2)
- CCL20 (C-C motif chemokine ligand 20)
- DKK3 (dickkopf Wnt signaling pathway inhibitor 3)
- MAFB (MAF bZIP transcription factor B)
- CTSD (cathepsin D)
- RHOB (ras homolog family member B)
- NR4A3 (nuclear receptor subfamily 4 group A member 3)
- PLK2 (polo like kinase 2)
- DUSP1 (dual specificity phosphatase 1)
- CCL2 (C-C motif chemokine ligand 2)
- MIF (macrophage migration inhibitory factor)
- AHR (aryl hydrocarbon receptor)
- CCN1 (cellular communication network factor 1)
- EREG (epiregulin)
- CBR1 (carbonyl reductase 1)
- SLC5A3 (solute carrier family 5 member 3)
- IFNGR1 (interferon gamma receptor 1)
- CPA3 (carboxypeptidase A3)
- PIM3 (Pim-3 proto-oncogene, serine/threonine kinase)
- TXNIP (thioredoxin interacting protein)
- CXCL1 (C-X-C motif chemokine ligand 1)
- AKR1C3 (aldo-keto reductase family 1 member C3)
- CXCL2 (C-X-C motif chemokine ligand 2)
- CYP1B1 (cytochrome P450 family 1 subfamily B member 1)
- HBEGF (heparin binding EGF like growth factor)
- ARC (activity regulated cytoskeleton associated protein)
- TPM1 (tropomyosin 1)
- SLC35E4 (solute carrier family 35 member E4)
- CEBPB (CCAAT enhancer binding protein beta)
- BCL2 (BCL2 apoptosis regulator)
- AKR1B1 (aldo-keto reductase family 1 member B)
- HSD17B1 (hydroxysteroid 17-beta dehydrogenase 1)
- GFER (growth factor, augmenter of liver regeneration)
- AREG (amphiregulin)
- DUSP5 (dual specificity phosphatase 5)
- JUNB (JunB proto-oncogene, AP-1 transcription factor subunit)
- TNNI2 (troponin I2, fast skeletal type)
- DLX5 (distal-less homeobox 5)
- ATF3 (activating transcription factor 3)
- NR4A1 (nuclear receptor subfamily 4 group A member 1)
- NR1D1 (nuclear receptor subfamily 1 group D member 1)
- AKR1C2 (aldo-keto reductase family 1 member C2)
- MYC (MYC proto-oncogene, bHLH transcription factor)
- NPTX1 (neuronal pentraxin 1)
- SIAH2 (siah E3 ubiquitin protein ligase 2)
- S1PR1 (sphingosine-1-phosphate receptor 1)
- NR4A2 (nuclear receptor subfamily 4 group A member 2)
- NQO1 (NAD(P)H quinone dehydrogenase 1)
- CTH (cystathionine gamma-lyase)
- ARPC1B (actin related protein 2/3 complex subunit 1B)
- PLSCR1 (phospholipid scramblase 1)
- NR1H4 (nuclear receptor subfamily 1 group H member 4)
- CAMKK1 (calcium/calmodulin dependent protein kinase kinase 1)
- MAT2A (methionine adenosyltransferase 2A)
- ACTN3 (actinin alpha 3)
- PTGS2 (prostaglandin-endoperoxide synthase 2)
- EGR4 (early growth response 4)
- COMT (catechol-O-methyltransferase)
- AKR7A2 (aldo-keto reductase family 7 member A2)
- B3GALT4 (beta-1,3-galactosyltransferase 4)
- AKR7A3 (aldo-keto reductase family 7 member A3)
- HS3ST1 (heparan sulfate-glucosamine 3-sulfotransferase 1)
- CSAD (cysteine sulfinic acid decarboxylase)
- PROM2 (prominin 2)
- CDKN1A (cyclin dependent kinase inhibitor 1A)
- NTRK2 (neurotrophic receptor tyrosine kinase 2)
- STS (steroid sulfatase)
- CDC25B (cell division cycle 25B)
- HOMER1 (homer scaffold protein 1)
- BTG2 (BTG anti-proliferation factor 2)
- SMAD7 (SMAD family member 7)
- SERPINE1 (serpin family E member 1)
- RGS2 (regulator of G protein signaling 2)
- GPX4 (glutathione peroxidase 4)
- FBXL20 (F-box and leucine rich repeat protein 20)
- SLC16A3 (solute carrier family 16 member 3)
- TP53 (tumor protein p53)
- DNASE2 (deoxyribonuclease 2, lysosomal)
- SLC6A8 (solute carrier family 6 member 8)
- AKR1B10 (aldo-keto reductase family 1 member B10)
- PTGES (prostaglandin E synthase)
- BCL2A1 (BCL2 related protein A1)
- BCAT2 (branched chain amino acid transaminase 2)
- FGL2 (fibrinogen like 2)
- PLAUR (plasminogen activator, urokinase receptor)
- TYRO3 (TYRO3 protein tyrosine kinase)
